Organism: Saccharomyces cerevisiae S288C
Source: Gene Ontology annotations
Aspect: biological process
Evidence codes: IBA biological aspect of ancestor; IGI genetic interaction; RCA reviewed computational analysis

Genes annotated directly (10):
- NMA1 (nicotinamide-nucleotide adenylyltransferase NMA1): involved in, IBA; RCA
- NMA2 (nicotinamide-nucleotide adenylyltransferase NMA2): involved in, IBA; RCA
- NPT1 (nicotinate phosphoribosyltransferase): involved in, IBA; RCA
- NRK1 (ribosylnicotinamide kinase): involved in, IGI with QNS1 PMID:15137942; RCA
- PNC1 (nicotinamidase): involved in, RCA
- PNP1 (purine-nucleoside phosphorylase): involved in, IGI with PNP1 PMID:19001417; IGI with NRK1 PMID:19001417; IBA; RCA
- POF1 (nicotinamide-nucleotide adenylyltransferase): involved in, IGI with QNS1 PMID:24759102; IGI with NMA2 PMID:24759102; IGI with NMA1 PMID:24759102; IBA
- QNS1 (glutamine-dependent NAD(+) synthetase): involved in, RCA
- SIR2 (NAD-dependent histone deacetylase SIR2): involved in, RCA
- URH1 (trifunctional uridine nucleosidase/nicotinamide riboside hydrolase/nicotinic acid riboside hydrolase): involved in, IGI with NRK1 PMID:19001417; RCA

GO term: NAD+ biosynthetic process via the salvage pathway
The chemical reactions and pathways resulting in the formation of nicotinamide-adenine dinucleotide (NAD+) from vitamin B3 derivatives (including nicotinic acid (NA) and nicotinamide (NAM)), beta-nicotinamide D-ribonucleotide (NMN), nicotinamide riboside (NR) or nicotinate riboside (NAR), without de novo synthesis.
Identifier: GO:0034355
Synonyms: NAD biosynthetic process via the salvage pathway; NAD salvage; NAD salvage pathway
Parent terms: is a NAD+ biosynthetic process; is a pyridine nucleotide salvage; is a purine nucleotide salvage
